Disease: anterolateral myocardial infarction
Species: Mus musculus
Database: Alliance of Genome Resources disease annotations
Description: MYOCARDIAL INFARCTION in which the anterior wall of the heart is involved. Anterior wall myocardial infarction is often caused by occlusion of the left anterior descending coronary artery. It can be categorized as anteroseptal or anterolateral wall myocardial infarction.
Identifier: DOID:5845
Synonyms: acute anterior wall myocardial infarction; anterior wall myocardial infarction; anterolateral myocardial infarctions
Parent terms: is a myocardial infarction
Evidence codes: IEA electronic annotation

Associated genes (1):
- Edn1 (endothelin 1): marker via orthology, IEA based on EDN1 (Hsa)
